# Neuronal cells, Brain

Organism: Mus musculus
Source: singleCellBase
Tissue: Brain

Markers, PMID 31315047 (3):
- Stmn2 (stathmin-like 2)
- Tuj1
- Stmn3 (stathmin-like 3)

Markers, PMID 31932797 (2):
Grin1, Rbfox3

Subtypes: Pan neuronal cells; Pan-neuronal cells
Papers: Conversion of Astrocytes and Fibroblasts into Functional Noradrenergic Neurons | Human and Mouse single-nucleus transcriptomics reveal TREM2-dependent and TREM2-independent cellular responses in Alzheimer disease
